# heart primordium

Organism: Danio rerio
Source: Alliance of Genome Resources curated wild-type expression
Aspect: zebrafish anatomy

Bilateral groups of cells consisting of three rows: one row of endocardial precursors medially and two rows of myocardial precursors laterally. The two populations fuse at the midline between 21 and 26 somites to form the heart rudiment or cone.

Genes expressed here (110):
- actn2b (actinin, alpha 2b): (Segmentation:14-19 somites, RNA in situ) PMID:22767232
- alcama (activated leukocyte cell adhesion molecule a): (Segmentation:14-19 somites, RNA in situ)
- apela (apelin receptor early endogenous ligand): (Segmentation:14-19 somites, RNA in situ) PMID:31223282
- apln (apelin): (Segmentation:20-25 somites, RNA in situ) PMID:31223282; (Segmentation:14-19 somites, RNA in situ) PMID:17336905
- aplnrb (apelin receptor b): (Segmentation:14-19 somites, RNA in situ) PMID:17336905; (Segmentation:5-9 somites, RNA in situ) PMID:17336905
- asb2b (ankyrin repeat and SOCS box containing 2b): (Segmentation:14-19 somites, RNA in situ)
- atp2a2a (ATPase sarcoplasmic/endoplasmic reticulum Ca2+ transporting 2a): (Segmentation:14-19 somites, RNA in situ); (Segmentation:10-13 somites, RNA in situ) PMID:16314582; 2 more
- bcam (basal cell adhesion molecule (Lutheran blood group)): (Segmentation:14-19 somites, RNA in situ)
- bmp4 (bone morphogenetic protein 4): (Segmentation:20-25 somites, RNA in situ) PMID:9334285; (Segmentation:20-25 somites, RNA in situ) PMID:18039968; 9 more
- btg1 (BTG anti-proliferation factor 1): (Segmentation:14-19 somites, RNA in situ)
- cacnb4a (calcium voltage-gated channel auxiliary subunit beta 4a): (Segmentation:14-19 somites, RNA in situ) PMID:18682574
- casz1 (castor zinc finger 1): (Segmentation:14-19 somites, RNA in situ)
- ccdc80 (coiled-coil domain containing 80): (Segmentation:14-19 somites, RNA in situ)
- cdh5 (cadherin 5): (Segmentation:20-25 somites, RNA in situ) PMID:17722983; (Segmentation:14-19 somites, RNA in situ) PMID:17722983
- cmlc1 (cardiac myosin light chain-1): (Segmentation:14-19 somites, RNA in situ) PMID:19607825; (Segmentation:14-19 somites, RNA in situ) PMID:18343897; 1 more
- comp (cartilage oligomeric matrix protein): (Segmentation:14-19 somites, RNA in situ)
- crip2 (cysteine rich protein 2): (Segmentation:14-19 somites, RNA in situ) PMID:40074973
- csrp1a (cysteine and glycine rich protein 1a): (Segmentation:10-13 somites, RNA in situ) PMID:17592114
- desma (desmin a): (Segmentation:14-19 somites, RNA in situ)
- drl (draculin): (Segmentation:5-9 somites, RNA in situ) PMID:10433904
- dub (duboraya): (Segmentation:20-25 somites, RNA in situ) PMID:17013396
- emilin2b (elastin microfibril interfacer 2b): (Segmentation:14-19 somites, RNA in situ) PMID:18095348
- fgf18a (fibroblast growth factor 18a): (Segmentation:14-19 somites, RNA in situ) PMID:19562753
- fgf8a (fibroblast growth factor 8a): (Segmentation:14-19 somites, RNA in situ) PMID:9609821; (Segmentation:14-19 somites, RNA in situ); 1 more
- fhl2a (four and a half LIM domains 2a): (Segmentation:14-19 somites, expression assay) PMID:25417113; (Segmentation:14-19 somites, RNA in situ)
- fhl2b (four and a half LIM domains 2b): (Segmentation:14-19 somites, RNA in situ)
- fli1 (Fli-1 proto-oncogene, ETS transcription factor): (Segmentation:14-19 somites, RNA in situ) PMID:15774722; (Segmentation:10-13 somites, RNA in situ) PMID:10357891
- fn1a (fibronectin 1a): (Segmentation:20-25 somites, RNA in situ) PMID:17008449; (Segmentation:14-19 somites, RNA in situ) PMID:22182522
- gata4 (GATA binding protein 4): (Segmentation:5-9 somites, RNA in situ) PMID:29888752; (Segmentation:5-9 somites, RNA in situ) PMID:17869240; 6 more
- gata5 (GATA binding protein 5): (Segmentation:5-9 somites, RNA in situ) PMID:19380582; (Segmentation:10-13 somites, RNA in situ) PMID:23715551; 3 more
- gata6 (GATA binding protein 6): (Segmentation:14-19 somites, RNA in situ) PMID:26692140; (Segmentation:14-19 somites, RNA in situ) PMID:15013808; 1 more
- gdf3 (growth differentiation factor 3): (Segmentation:14-19 somites, RNA in situ); (Segmentation:14-19 somites, RNA in situ) PMID:23791819; 1 more
- gjd6 (gap junction protein delta 6): (Segmentation:20-25 somites, RNA in situ) PMID:18337497; (Segmentation:14-19 somites, RNA in situ) PMID:26692140; 1 more
- hand2 (heart and neural crest derivatives expressed 2): (Segmentation:10-13 somites, RNA in situ) PMID:17592114; (Segmentation:20-25 somites, RNA in situ) PMID:19607825; 3 more
- has2 (hyaluronan synthase 2): (Segmentation:14-19 somites, RNA in situ) PMID:18267096; (Segmentation:14-19 somites, RNA in situ)
- hcn4 (hyperpolarization activated cyclic nucleotide gated potassium channel 4): (Segmentation:14-19 somites, RNA in situ) PMID:28803248
- hey2 (hes related family bHLH transcription factor with YRPW motif 2): (Segmentation:14-19 somites, RNA in situ) PMID:30355727
- hspb12 (heat shock protein, alpha-crystallin-related, b12): (Segmentation:14-19 somites, RNA in situ) PMID:24140541
- hspb7 (heat shock protein family B (small) member 7): (Segmentation:14-19 somites, RNA in situ); (Segmentation:14-19 somites, RNA in situ) PMID:24140541; 1 more
- icam3 (intercellular adhesion molecule 3): (Segmentation:14-19 somites, RNA in situ) PMID:29777134
- im:7151449 (im:7151449): (Segmentation:14-19 somites, RNA in situ)
- isl1a (ISL LIM homeobox 1a): (Segmentation:5-9 somites, RNA in situ) PMID:22771034; (Segmentation:14-19 somites, RNA in situ) PMID:22771034; 1 more
- itgb1b (integrin subunit beta 1b): (Segmentation:10-13 somites, RNA in situ) PMID:26310270
- jph2 (junctophilin 2): (Segmentation:14-19 somites, RNA in situ)
- kcnh6a (potassium voltage-gated channel subfamily H member 6a): (Segmentation:10-13 somites, RNA in situ) PMID:23303164
- kiaa0513 (KIAA0513): (Segmentation:14-19 somites, RNA in situ)
- ldb3b (LIM domain binding 3b): (Segmentation:14-19 somites, RNA in situ)
- ldlrap1a (low density lipoprotein receptor adaptor protein 1a): (Segmentation:14-19 somites, RNA in situ)
- lft1 (lefty1): (Segmentation:20-25 somites, RNA in situ) PMID:21980297; (Segmentation:20-25 somites, RNA in situ) PMID:31223282; 15 more
- lft2 (lefty2): (Segmentation:14-19 somites, RNA in situ) PMID:39239564; (Segmentation:14-19 somites, RNA in situ) PMID:19481538; 18 more
- lrrfip1a (leucine rich repeat (in FLII) interacting protein 1a): (Segmentation:14-19 somites, RNA in situ)
- ltbp3 (latent transforming growth factor beta binding protein 3): (Segmentation:20-25 somites, RNA in situ) PMID:23335360
- mef2ca (myocyte enhancer factor 2ca): (Segmentation:10-13 somites, RNA in situ) PMID:17537787; (Segmentation:14-19 somites, RNA in situ); 1 more
- mef2cb (myocyte enhancer factor 2cb): (Segmentation:14-19 somites, RNA in situ) PMID:21466801
- myh6 (myosin, heavy chain 6, cardiac muscle, alpha): (Segmentation:20-25 somites, RNA in situ) PMID:24667328; (Segmentation:20-25 somites, RNA in situ) PMID:17722983
- myh7 (myosin heavy chain 7): (Segmentation:14-19 somites, RNA in situ) PMID:20339120; (Segmentation:14-19 somites, RNA in situ) PMID:18842815; 15 more
- myh7l (myosin heavy chain 7-like): (Segmentation:14-19 somites, RNA in situ)
- myl7 (myosin, light chain 7, regulatory): (Segmentation:20-25 somites, RNA in situ) PMID:24667328; (Segmentation:20-25 somites, RNA in situ) PMID:17008449; 39 more
- nav3 (neuron navigator 3): (Segmentation:14-19 somites, RNA in situ) PMID:35039994; (Segmentation:14-19 somites, RNA in situ)
- ndrg4 (NDRG family member 4): (Segmentation:14-19 somites, RNA in situ) PMID:18407257
- nexn (nexilin (F actin binding protein)): (Segmentation:14-19 somites, RNA in situ)
- nherf1a (NHERF family PDZ scaffold protein 1a): (Segmentation:14-19 somites, RNA in situ)
- nkx2-5 (NK2 homeobox 5): (Segmentation:10-13 somites, immunohistochemistry) PMID:10603341; (Segmentation:14-19 somites, RNA in situ) PMID:22168922; 73 more
- nkx2.7 (NK2 transcription factor related 7): (Segmentation:5-9 somites, RNA in situ) PMID:17869240
- ntf3 (neurotrophin 3): (Segmentation:5-9 somites, RNA in situ) PMID:29322524
- palm1b (paralemmin 1b): (Segmentation:14-19 somites, RNA in situ)
- pcdh10a (protocadherin 10a): (Segmentation:14-19 somites, RNA in situ)
- pdlim7 (PDZ and LIM domain 7): (Segmentation:14-19 somites, RNA in situ) PMID:20950450; (Segmentation:14-19 somites, RNA in situ) PMID:19895804
- pitx2 (paired-like homeodomain 2): (Segmentation:20-25 somites, RNA in situ) PMID:16628609
- plekha7a (pleckstrin homology domain containing A7a): (Segmentation:14-19 somites, RNA in situ) PMID:21628396
- podxl (podocalyxin-like): (Segmentation:14-19 somites, RNA in situ)
- popdc1 (popeye domain cAMP effector 1): (Segmentation:14-19 somites, RNA in situ)
- qki2 (QKI, KH domain containing, RNA binding 2): (Segmentation:14-19 somites, RNA in situ)
- rbfox1l (RNA binding fox-1 homolog 1, like): (Segmentation:14-19 somites, RNA in situ) PMID:21925157; (Segmentation:10-13 somites, RNA in situ) PMID:19007914; 1 more
- rbm24a (RNA binding motif protein 24a): (Segmentation:20-25 somites, RNA in situ) PMID:39323318; (Segmentation:20-25 somites, RNA in situ) PMID:22345307; 3 more
- rbpms2a (RNA binding protein, mRNA processing factor 2a): (Segmentation:14-19 somites, RNA in situ)
- rbpms2b (RNA binding protein, mRNA processing factor 2b): (Segmentation:14-19 somites, RNA in situ)
- ryr2b (ryanodine receptor 2b (cardiac)): (Segmentation:14-19 somites, RNA in situ) PMID:22168922; (Segmentation:10-13 somites, RNA in situ) PMID:22168922; 1 more
- sb:eu783 (sb:eu783): (Segmentation:14-19 somites, RNA in situ)
- sgcd (sarcoglycan, delta (dystrophin-associated glycoprotein)): (Segmentation:14-19 somites, RNA in situ) PMID:16650823
- slc2a1a (solute carrier family 2 member 1a): (Segmentation:5-9 somites, RT-PCR) PMID:32494702
- slc8a1a (solute carrier family 8 member 1a): (Segmentation:10-13 somites, RNA in situ) PMID:16314582; (Segmentation:14-19 somites, RNA in situ) PMID:16314583
- smad6a (SMAD family member 6a): (Segmentation:14-19 somites, RNA in situ) PMID:22247485
- smtnl2 (smoothelin like 2): (Segmentation:14-19 somites, RNA in situ)
- smyd1b (SET and MYND domain containing 1b): (Segmentation:14-19 somites, RNA in situ) PMID:22750409; (Segmentation:5-9 somites, RNA in situ) PMID:18231586; 1 more
- smyd2a (SET and MYND domain containing 2a): (Segmentation:5-9 somites, RNA in situ) PMID:18231586
- spaw (southpaw): (Segmentation:14-19 somites, RNA in situ) PMID:23124967; (Segmentation:20-25 somites, RNA in situ) PMID:12702646
- spock3 (SPARC (osteonectin), cwcv and kazal like domains proteoglycan 3): (Segmentation:14-19 somites, RNA in situ)
- spry4 (sprouty homolog 4 (Drosophila)): (Segmentation:14-19 somites, RNA in situ)
- spw: (Segmentation:20-25 somites, RNA in situ) PMID:27554166
- svila (supervillin a): (Segmentation:14-19 somites, RNA in situ)
- synpo2lb (synaptopodin 2-like b): (Segmentation:10-13 somites, RNA in situ) PMID:20215401; (Segmentation:14-19 somites, RNA in situ)
- tbx1 (T-box transcription factor 1): (Segmentation:20-25 somites, RNA in situ) PMID:23533583
- tbx20 (T-box transcription factor 20): (Segmentation:14-19 somites, expression assay) PMID:25417113; (Segmentation:5-9 somites, RNA in situ) PMID:17869240; 4 more
- tbx5a (T-box transcription factor 5a): (Segmentation:20-25 somites, RNA in situ) PMID:10640716; (Segmentation:10-13 somites, RNA in situ) PMID:18284698; 6 more
- tbx5b (T-box transcription factor 5b): (Segmentation:14-19 somites, RNA in situ) PMID:19925885
- tdgf1 (teratocarcinoma-derived growth factor 1): (Segmentation:14-19 somites, RNA in situ) PMID:23124967
- tgfb3 (transforming growth factor, beta 3): (Segmentation:20-25 somites, RNA in situ) PMID:15739231
- tie1 (tyrosine kinase with immunoglobulin-like and EGF-like domains 1): (Segmentation:14-19 somites, RNA in situ)
- tmem88a (transmembrane protein 88 a): (Segmentation:14-19 somites, RNA in situ) PMID:23903195; (Segmentation:5-9 somites, RNA in situ) PMID:23903195; 2 more
- tnnc1a (troponin C type 1a (slow)): (Segmentation:14-19 somites, expression assay) PMID:25417113; (Segmentation:14-19 somites, RNA in situ) PMID:19609041
- tnni1b (troponin I type 1b (skeletal, slow)): (Segmentation:14-19 somites, expression assay) PMID:25417113; (Segmentation:14-19 somites, RNA in situ); 1 more
- tnnt2a (troponin T type 2a (cardiac)): (Segmentation:14-19 somites, RNA in situ); (Segmentation:10-13 somites, RNA in situ) PMID:19607825; 1 more
- tpm4a (tropomyosin 4a): (Segmentation:20-25 somites, RNA in situ) PMID:18583338; (Segmentation:14-19 somites, RNA in situ)
- ttn.1 (titin, tandem duplicate 1): (Segmentation:14-19 somites, RNA in situ)
- ttn.2 (titin, tandem duplicate 2): (Segmentation:14-19 somites, RNA in situ); (Segmentation:14-19 somites, RNA in situ) PMID:18343897; 3 more
- txlnba (taxilin beta a): (Segmentation:14-19 somites, RNA in situ)
- unc45b (unc-45 myosin chaperone B): (Segmentation:14-19 somites, RNA in situ) PMID:17189627; (Segmentation:14-19 somites, RNA in situ)
- wnt11 (wingless-type MMTV integration site family, member 11): (Segmentation:20-25 somites, RNA in situ) PMID:23533583
- wnt5b (wingless-type MMTV integration site family, member 5b): (Segmentation:20-25 somites, RNA in situ) PMID:31402282

Further genes annotated to more specific terms (2):
kdrl, snai1b

Identifier: ZFA:0000028
Synonyms: cardiac field; heart primordia
Parent terms: is a anatomical entity; is a portion of tissue; part of cardiovascular system
Child terms with annotated genes: endocardial precursor (3); myocardial precursor (8)
